Organism: Homo sapiens
Source: TFLink, small- and large-scale evidence

Targets (7):
AFP, BAX, CASP3, CDKN1A, FAT1, PCNA, TP53

Transcription factor: ING1 (inhibitor of growth family member 1)
